Organism: Caenorhabditis elegans
Source: WormEnrichr library GO Biological Process 2018
Set type: genes annotated to a Gene Ontology biological process

Genes (79):
plx-1 lin-17 mab-31 efn-4 tsp-12 exc-9 lin-32 lin-41 unc-6 unc-129 bro-1 pdi-3 ksr-2 sma-9 egl-5 mab-3 sma-3 eor-1 unc-40 ver-3 sma-2 ina-1 ram-5 lin-9 ver-1
mab-5 dpy-30 sma-4 mig-2 plx-2 spat-3 lin-22 kal-1 lin-44 fem-2 ptr-1 uba-1 sma-6 ptr-4 pvf-1 ptr-23 ced-10 lin-48 dmd-3 lon-8 bec-1 let-765 rba-1 egl-38 tsp-14
hlh-2 lin-53 ani-1 ver-4 mab-20 vab-3 mig-32 cdh-3 egl-27 ptr-2 rnt-1 sup-17 hda-2 hda-1 iff-2 ptr-18 dbl-1 nob-1 acn-1 mab-9 ref-1 ram-2 lin-59 unc-130 eff-1
ptr-20 unc-5 eor-2 unc-51

Gene set: nematode male tail tip morphogenesis (GO:0045138)
